Organism: Macaca mulatta
Source: Gene Ontology annotations
Aspect: molecular function
Evidence codes: IBA biological aspect of ancestor; IEA electronic annotation

Genes annotated directly (3):
- ATP13A1 (ATPase 13A1): enables, IEA; IBA
- PEX1 (peroxisomal biogenesis factor 1): enables, IEA
- PEX6 (peroxisomal biogenesis factor 6): enables, IEA

GO term: membrane protein dislocase activity
The activity of removing a protein from a membrane, by binding to a transmembrane helical fragment of a tail-anchored protein and releasing it from the the hydrophobic region of one or both lipid bilayers. The reaction is driven by ATP hydrolysis.
Identifier: GO:0140567
Parent terms: is a protein carrier activity; is a ATP-dependent activity
